GO term: positive regulation of cardiac muscle cell differentiation
Species: Mus musculus
Database: Gene Ontology annotations
Description: Any process that activates or increases the frequency, rate or extent of cardiac muscle cell differentiation.
Identifier: GO:2000727
Synonyms: positive regulation of cardiomyocyte differentiation
Parent terms: is a positive regulation of striated muscle cell differentiation; is a positive regulation of cardiocyte differentiation; is a regulation of cardiac muscle cell differentiation
Regulates: positively regulates cardiac muscle cell differentiation
Child terms with annotated genes: positive regulation of cardiac muscle fiber development (1)
Aspect: biological process
Evidence codes: IDA direct assay; IEA electronic annotation; IMP mutant phenotype; ISO sequence orthology

Genes annotated directly (10):
- Efnb2 (ephrin B2): involved in, IMP PMID:17336907
- Kat2a (K(lysine) acetyltransferase 2A): involved in, ISO
- Mef2c (myocyte enhancer factor 2C): involved in, IMP PMID:16680724; ISO
- Trpv1 (transient receptor potential cation channel, subfamily V, member 1): involved in, ISO
- Arrb2 (arrestin, beta 2): involved in, IDA PMID:24974728
- Tgfb1 (transforming growth factor, beta 1): involved in, IEA; ISO
- Nrg1 (neuregulin 1): involved in, IMP PMID:17336907
- Myocd (myocardin): involved in, IEA; ISO
- Wnt3a (WNT family member 3A): acts upstream of, ISO
- Gsk3b (glycogen synthase kinase 3 beta): involved in, IMP PMID:24974728

Further genes annotated to more specific terms (1):
- Bmp4 (bone morphogenetic protein 4)
